Organism: Escherichia coli K-12
Source: Gene Ontology annotations
Aspect: biological process
Evidence codes: EXP inferred from experiment; IBA biological aspect of ancestor; IMP mutant phenotype

Genes annotated directly (5):
- betT: acts upstream of or within, EXP PMID:1956285
- emrE: involved in, IMP PMID:22942246; IBA
- mdtI (multidrug/spermidine efflux pump membrane subunit MdtI): involved in, IBA
- mdtJ (multidrug/spermidine efflux pump membrane subunit MdtJ): involved in, IBA
- proW (glycine betaine ABC transporter membrane subunit ProW): involved in, IBA

GO term: choline transport
The directed movement of choline into, out of or within a cell, or between cells, by means of some agent such as a transporter or pore. Choline (2-hydroxyethyltrimethylammonium) is an amino alcohol that occurs widely in living organisms as a constituent of certain types of phospholipids and in the neurotransmitter acetylcholine.
Identifier: GO:0015871
Parent terms: is a nitrogen compound transport
